GO term: positive regulation of neurogenesis
Species: Gallus gallus
Database: Gene Ontology annotations
Description: Any process that activates or increases the frequency, rate or extent of neurogenesis, the generation of cells within the nervous system.
Identifier: GO:0050769
Synonyms: up regulation of neurogenesis; up-regulation of neurogenesis; upregulation of neurogenesis
Parent terms: is a positive regulation of cell development; is a regulation of neurogenesis; is a positive regulation of nervous system development
Regulates: positively regulates neurogenesis
Child terms with annotated genes: positive regulation of neuroblast proliferation (6); positive regulation of gliogenesis (15); positive regulation of long-term neuronal synaptic plasticity (3); positive regulation of axonogenesis (25); positive regulation of dendrite morphogenesis (10)
Aspect: biological process
Evidence codes: IBA biological aspect of ancestor; IEA electronic annotation

Genes annotated directly (1):
- ZNF335 (zinc finger protein 335): involved in, IBA; IEA

Genes annotated directly: involved in, IEA (12):
- SOX11 (SRY-box 11)
- TGM2 (transglutaminase 2)
- NUMB (NUMB, endocytic adaptor protein)
- WNT2 (Wnt family member 2)
- GPER1 (G protein-coupled estrogen receptor 1)
- RASSF10 (Ras association domain family member 10)
- LRP2 (LDL receptor related protein 2)
- NAP1L1 (nucleosome assembly protein 1 like 1)
- A0A8V0YYC6
- SERPINF1 (serpin family F member 1)
- INFG (interferon gamma)
- TRIM32 (tripartite motif containing 32)

Further genes annotated to more specific terms (57):
MAP6, PLXNB3, NTN1, SOX8, NEURL1, BMPR2, DBN1, SS18L1, JUP, ROBO1, ISLR, TRPV2, DSCAM, PRKCI, LOC101748577, QKI, RAB21, TNFRSF1B, NTRK2, VIM, PRKCH, PLXNB2, BIN1, CLCF1, PLAG1,
ZNF365, SEMA4D, PLXND1, CHODL, DCT, CDH2, FZD3, TGFB1, CTNNB1, MAP3K13, NOTCH1, EFNA5, ZFYVE27, PAFAH1B1, ANKRD27, CAPRIN2, SEMA7A, HES1, SOX10, ISLR2, DISC1, KDM1A, FXR1, FMR1, RELN,
POU4F2, TWF2, OBSL1, CUX2, FBXW8, GOLGA4, SLITRK1
